# PMC6547541-13059 2019 1713 MOESM2 ESM.xlsx-Betw DN-Unnamed 68

Organism: Homo sapiens
Source: Enrichr library Rummagene signatures
Set type: gene sets mined from supplementary tables of open-access papers
Resource: https://rummagene.com/

Labelled down (41):
SAFB2, SOD2, SNCA, BUD23, SREBF2, PNRC1, TICAM1, MED12, SCRT1, PRLR, TGIF2, YAP1, SMARCC1, MUC1, MRTFA, RBM14, ZNF667, RUVBL2, MORF4L2, SNX6, SMARCD1, RBM14-RBM4, RPS2, NR5A2, RELA,
SKP1, SFPQ, SAFB, PLA2G10, MECP2, SPPL3, TXNL1, SDF2, TCF3, SFRP5, PRKRA, WWC1, SIX2, UBA7, RHOG, TNIP1

Study: PMC6547541
